Gene set: Amyotrophic Lateral Sclerosis
Species: Homo sapiens
Database: Harmonizome dataset HuGE Navigator Gene-Phenotype Associations
Description: A motor neuron disease that is characterized by muscle spasticity, rapidly progressive weakness due to muscle atrophy, difficulty in speaking, swallowing, and breathing. (Human Disease Ontology, DOID_332)
Set type: phenotype
Association: gene-phenotype associations by automated GWAS curation
Measurement: genetic association by text-mining

Genes (189):
ACTR5, ADD1, ADRB2, ADRB3, AGT, AGTR1, ALAD, ALS2, ANG, ANGPTL4, ANK1, APEX1, APOA4, APOB, APOC3, APOE, AR, ARHGAP18, ARHGEF28, ATXN1, ATXN2, C7orf57, C9orf72, CABIN1, CAMK1G,
CAV1, CETP, CHGB, CHMP2B, CHRNA4, CLNK, CLU, CNTN4, CP, CR1, CST3, CYP1A1, CYP1A2, CYP27A1, DCP1A, DCTN1, DHFR, DPP6, DPYD, DPYSL3, DYNC1H1, ELP3, EPHA3, EPO, EWSR1,
EXOC4, F2, F5, F7, FBXO8, FGB, FGGY, FIG4, FMO1, FMR1, FUS, FXN, GALNT1, GNB3, GRIA2, GRIK2, GRN, GSS, GSTO1, GSTO2, HFE, HGF, HLA-B, HNRNPA1, HNRNPA2B1,
HNRNPA3, HPGD, HTT, HUS1, ICAM1, IFNK, IL18BP, INHBA, ITGA2, ITGB3, ITPR2, KEAP1, KIFAP3, KRT18P55, LDLR, LEP, LIPC, LOC100506746, LOX, LPA, LPL, LRRK2, LTA, MACROD2, MAN1A2,
MAP4K3, MAPT, MIF, MMP1, MMP12, MMP3, MMP9, MOB3B, MT-ND5, MT2A, MT3, MTF1, MTHFR, NELL1, NFE2L2, NIPA1, NLGN1, NOP56, NOS3, NPPA, OGG1, OPTN, P4HB, PCSK2, PDGFB,
PFN1, PGF, PICALM, PON1, PON2, PON3, PPARG, PPM1K, PRNP, PRPH, PSEN1, PTGS2, PVR, RECK, ROBO4, RUBCNL, SCNN1A, SELE, SERPINE1, SH2B3, SHROOM3, SIGMAR1, SLC11A2, SMN1, SMN2,
SOD1, SPP1, SQSTM1, SS18L1, ST3GAL3, STC1, STC2, SUN3, SUSD1, SUSD2, TAF15, TARDBP, TGFB1, TIAM1, TMEM106B, TNF, TP53, TREM2, TRPM7, TUBA4A, TXNRD1, TYMP, UBE2H, UBQLN1, UBQLN2,
UNC13A, UPF2, VAPB, VCP, VDR, VEGFA, VPS54, WNT10B, WNT5A, XRCC1, ZFP64, ZNF512B, ZNF519, ZNF704
